Organism: Drosophila melanogaster
Source: Gene Ontology annotations
Aspect: molecular function
Evidence codes: IBA biological aspect of ancestor; IDA direct assay; IMP mutant phenotype; IPI physical interaction

Genes annotated directly (5):
- brm (brahma): enables, IPI with FB:FBgn0001199, nej PMID:22493065
- CG8677 (uncharacterized protein): enables, IDA (has input NuA4 histone acetyltransferase complex; part of heterochromatin formation) PMID:18454204
- HP1c (Heterochromatin Protein 1c): enables, IDA PMID:19057646
- Kdm5 (Lysine demethylase 5): enables, IMP PMID:26673323
- msl-3 (male-specific lethal 3): enables, IDA (part of dosage compensation by hyperactivation of X chromosome; directly positively regulates protein-macromolecule adaptor activity) PMID:17936709; IDA PMID:19029895; IDA PMID:34878097

Genes annotated directly: enables, IBA (7):
- CG15439 (uncharacterized protein)
- Brd7-9 (Bromodomain containing 7/9)
- wds (will die slowly)
- rno (rhinoceros)
- Alh (Alhambra)
- Br140 (Bromodomain-containing protein, 140kD)
- CG10931 (uncharacterized protein)

Further genes annotated to more specific terms (18):
- ADD1 (ADD domain-containing protein 1)
- Cap-D3 (Chromosome associated protein D3)
- CG7379 (uncharacterized protein)
- CG8569 (uncharacterized protein)
- E(bx) (Enhancer of bithorax)
- fs(1)h (female sterile (1) homeotic)
- Ing3 (Inhibitor of growth family, member 3)
- Ing5 (Inhibitor of growth family member 5)
- Jasper (JIL-1 anchoring and stabilizing protein)
- MRG15 (MORF-related gene 15)
- Pc (Polycomb)
- Pcl (Polycomblike)
- pygo (pygopus)
- Sfmbt (Scm-related gene containing four mbt domains)
- Sgf29 (SAGA-associated factor 29kDa)
- Tdrd3 (Tudor domain containing 3)
- upSET (upSET)
- Zmynd8 (Zinc finger MYND-type containing 8)

GO term: histone reader activity
A chromatin adaptor activity that brings together a protein and a specific form of histone, either modified by a post-translational modification, or the unmodified form. Histone readers have roles in many processes, including in centromere function or in modulating the accessibility of cis-regulatory regions to the transcription machinery.
Identifier: GO:0140566
Synonyms: histone reader
Parent terms: is a chromatin-protein adaptor activity
Child terms with annotated genes: histone H3 reader activity (16); histone H4 reader activity (6)
